# nephronophthisis 1

Organism: Mus musculus
Source: Rat Genome Database disease ontology annotations
Evidence codes: IAGP association of genotype and phenotype; ISO sequence orthology

A nephronophthisis that has material basis in homozygous or compound heterozygous mutation in or deletion of the NPHP1 gene on chromosome 2q13.

Genes annotated directly (14):
- Ahi1 (Abelson helper integration site 1): ISO from ClinVar PMID:15322546
- Cep290 (centrosomal protein 290): ISO from ClinVar PMID:16199547
- Glis2 (GLIS family zinc finger 2): ISO from ClinVar PMID:25741868
- Ift140 (intraflagellar transport 140): ISO from ClinVar PMID:28492532
- Invs (inversin): ISO from ClinVar PMID:12872123
- Iqcb1 (IQ calmodulin-binding motif containing 1): ISO from ClinVar PMID:15723066
- Kif7 (kinesin family member 7): ISO from ClinVar PMID:21552264
- Nphp1 (nephronophthisis 1 (juvenile) homolog (human)): IAGP from MouseDO; ISO from CTD; ISO from OMIM; 5 more
- Nphp3 (nephronophthisis 3 (adolescent)): ISO from ClinVar PMID:12872122
- Nphp4 (nephronophthisis 4 (juvenile) homolog (human)): ISO from ClinVar PMID:11920287; ISO from ClinVar PMID:12205563
- Rmnd1 (required for meiotic nuclear division 1 homolog): ISO from ClinVar PMID:24033266
- Rpgrip1l (Rpgrip1-like): ISO from ClinVar PMID:19430481
- Tmem67 (transmembrane protein 67): ISO from ClinVar PMID:17397051
- Ttc21b (tetratricopeptide repeat domain 21B): ISO from ClinVar PMID:15133511; ISO from ClinVar PMID:17576681

Identifier: DOID:0111112
Synonyms: juvenile nephronophthisis; juvenile nephronophthisis 1; Nephronophthisis, Familial Juvenile; NPH1; NPHP1; type 1 nephronophthisis
Parent terms: is a nephronophthisis
